Organism: Candida albicans SC5314
Source: Gene Ontology annotations
Aspect: molecular function
Evidence codes: IBA biological aspect of ancestor; IEA electronic annotation

Genes annotated directly (1):
- CAALFM_C102740CA (uncharacterized protein): enables, IEA; IBA

GO term: protein-succinyllysine desuccinylase activity
Catalysis of the reaction: N(6)-succinyl-L-lysyl-[protein] + NAD+ + H2O = 2''-O-succinyl-ADP-D-ribose + nicotinamide + L-lysyl-[protein].
Identifier: GO:0036055
Synonyms: peptidyl-succinyllysine desuccinylase activity
Parent terms: is a NAD-dependent protein lysine deacylase activity
